# Driver genes in CSCC

Organism: Homo sapiens
Source: IntOGen compendium of mutational cancer drivers

Drivers (22):
- HRAS (HRas proto-oncogene, GTPase): activating, (12% of 83 samples, CBIOP_WXS_CSCC_UCSF_2018); (13% of 38 samples, OTHER_WXS_SCC_NATCOM2018)
- PTEN (phosphatase and tensin homolog): loss of function, (5% of 83 samples, CBIOP_WXS_CSCC_UCSF_2018); (11% of 38 samples, OTHER_WXS_SCC_NATCOM2018)
- CASP8 (caspase 8): loss of function, (24% of 83 samples, CBIOP_WXS_CSCC_UCSF_2018)
- ARID2 (AT-rich interaction domain 2): loss of function, (20% of 83 samples, CBIOP_WXS_CSCC_UCSF_2018); (18% of 38 samples, OTHER_WXS_SCC_NATCOM2018)
- UBR5 (ubiquitin protein ligase E3 component n-recognin 5): loss of function, (12% of 83 samples, CBIOP_WXS_CSCC_UCSF_2018)
- CNTRL (centriolin): activating, (24% of 83 samples, CBIOP_WXS_CSCC_UCSF_2018)
- LRP1B (LDL receptor related protein 1B): activating, (47% of 83 samples, CBIOP_WXS_CSCC_UCSF_2018)
- PDGFRA (platelet derived growth factor receptor alpha): loss of function, (13% of 83 samples, CBIOP_WXS_CSCC_UCSF_2018)
- NOTCH2 (notch receptor 2): loss of function, (33% of 83 samples, CBIOP_WXS_CSCC_UCSF_2018); (37% of 38 samples, OTHER_WXS_SCC_NATCOM2018)
- ACVR2A (activin A receptor type 2A): loss of function, (16% of 38 samples, OTHER_WXS_SCC_NATCOM2018)
- ZNF521 (zinc finger protein 521): activating, (30% of 83 samples, CBIOP_WXS_CSCC_UCSF_2018)
- CDH1 (cadherin 1): activating, (5% of 83 samples, CBIOP_WXS_CSCC_UCSF_2018)
- ELN (elastin): loss of function, (11% of 83 samples, CBIOP_WXS_CSCC_UCSF_2018)
- BRAF (B-Raf proto-oncogene, serine/threonine kinase): loss of function, (4% of 83 samples, CBIOP_WXS_CSCC_UCSF_2018)
- ARHGEF10 (Rho guanine nucleotide exchange factor 10): loss of function, (13% of 38 samples, OTHER_WXS_SCC_NATCOM2018)
- TP53 (tumor protein p53): loss of function, (55% of 83 samples, CBIOP_WXS_CSCC_UCSF_2018); (45% of 38 samples, OTHER_WXS_SCC_NATCOM2018)
- CDKN2A (cyclin dependent kinase inhibitor 2A): loss of function, (28% of 83 samples, CBIOP_WXS_CSCC_UCSF_2018) | activating, (8% of 38 samples, OTHER_WXS_SCC_NATCOM2018)
- FAT1 (FAT atypical cadherin 1): loss of function, (23% of 83 samples, CBIOP_WXS_CSCC_UCSF_2018); (42% of 38 samples, OTHER_WXS_SCC_NATCOM2018)
- NOTCH1 (notch receptor 1): loss of function, (53% of 83 samples, CBIOP_WXS_CSCC_UCSF_2018); (39% of 38 samples, OTHER_WXS_SCC_NATCOM2018)
- DICER1 (dicer 1, ribonuclease III): loss of function, (13% of 38 samples, OTHER_WXS_SCC_NATCOM2018)
- APC (APC regulator of Wnt signaling pathway): loss of function, (19% of 83 samples, CBIOP_WXS_CSCC_UCSF_2018)
- KMT2D (lysine methyltransferase 2D): loss of function, (18% of 83 samples, CBIOP_WXS_CSCC_UCSF_2018); (37% of 38 samples, OTHER_WXS_SCC_NATCOM2018)

Parent terms: is a Cancer driver genes, all tumour types
